TG(24:0/20:3n6/22:6(4Z,7Z,10Z,13Z,16Z,19Z))
Homo sapiens, Harmonizome dataset HMDB Metabolites of Enzymes

Link: http://www.hmdb.ca/metabolites/HMDB47459
Set type: metabolite
Association: protein-metabolite associations by manual literature curation
Measurement: association by literature curation

Genes (34):
PNPLA3, SLC27A1, APOB, LIPC, PLB1, APOC3, CETP, PNLIP, MOGAT3, CPT2, APOA1, APOA4, DGAT1, LIPA, APOE, MOGAT1, MOGAT2, CPT1A, PNLIPRP1, CES1, MTTP, LPL, MGLL, APOA5, CD36,
LIPE, LIPG, CPT1B, DGAT2, CEL, PNPLA4, P4HB, LIPF, PNLIPRP2
